purine nucleotide metabolic process
Dictyostelium discoideum, Gene Ontology annotations

The chemical reactions and pathways involving a purine nucleotide, a compound consisting of nucleoside (a purine base linked to a deoxyribose or ribose sugar) esterified with a phosphate group at either the 3' or 5'-hydroxyl group of the sugar.

Identifier: GO:0006163
Synonyms: purine nucleotide metabolism
Parent terms: is a nucleotide metabolic process; is a purine-containing compound metabolic process
Child terms with annotated genes: purine nucleotide biosynthetic process (48); purine nucleotide catabolic process (19); NADP+ metabolic process (16); purine ribonucleotide metabolic process (58); purine deoxyribonucleotide metabolic process (5); NAD+ metabolic process (16); cyclic purine nucleotide metabolic process (7)
Aspect: biological process
Evidence codes: IBA biological aspect of ancestor; IEA electronic annotation; ISS sequence or structural similarity

Genes annotated directly (2):
- gmkA (guanylate kinase): involved in, IEA; ISS
- purB (adenylosuccinate lyase): involved in, IBA

Further genes annotated to more specific terms (89):
- acaA (adenylate cyclase)
- acrA (adenylate cyclase)
- adk (ATP:adenosine 5'-phosphotransferase)
- adkA (adenylate kinase)
- adkB (adenylate kinase)
- amdA (AMP deaminase)
- aprt (adenine phosphoribosyltransferase)
- atp1
- atp5b (ATP synthase beta chain, mitochondrial)
- atp5C1 (ATP synthase gamma chain)
- atp5D (ATP synthase F1 delta)
- atp5e (ATP synthase epsilon chain, mitochondrial)
- atp5O (mitochondrial F1 complex ATP synthase, O subunit)
- atp6
- atp9
- dak (deoxyadenosine kinase)
- DDB_G0268136 (hypothetical protein)
- DDB_G0268360 (hypothetical protein)
- DDB_G0269046 (NAD+ transhydrogenase)
- DDB_G0272048 (hypothetical protein)
- DDB_G0272224 (NAD+ kinase family protein)
- DDB_G0272484 (HD phosphohydrolase domain-containing protein)
- DDB_G0279053 (hypothetical protein)
- DDB_G0280831 (phosphoglycerate mutase domain-containing protein)
- DDB_G0281523 (hypothetical protein)
- DDB_G0283015 (hypothetical protein)
- DDB_G0283951 (hypothetical protein)
- DDB_G0285539 (NUDIX hydrolase family protein)
- DDB_G0287985 (hypothetical protein)
- DDB_G0288757 (nicotinamide-nucleotide adenylyltransferase)
- DDB_G0292442 (NAD+ kinase family protein)
- DDB_G0292546 (hypothetical protein)
- enoA (2-phospho-D-glycerate hydrolase)
- enoB (2-phospho-D-glycerate hydrolase)
- fba (fructose 1,6-bisphosphate aldolase)
- g6pd-1 (glucose 6-phosphate-1-dehydrogenase)
- g6pd-2 (glucose 6-phosphate-1-dehydrogenase)
- gcA (guanylyl cyclase)
- glk (hypothetical protein)
- gnd (6-phosphogluconate dehydrogenase)
- gpdA (NAD+-dependent glyceraldehyde phosphate dehydrogenase)
- gpi (glucose-6-phosphate isomerase)
- gpmA (phosphoglycerate mutase)
- guaA (GMP synthetase)
- guaB (IMP dehydrogenase)
- haao (3-hydroxyanthranilate 3,4-dioxygenase)
- hprT (hypoxanthine phosphoribosyltransferase)
- idhC (isocitrate dehydrogenase (NADP+))
- idhM (isocitrate dehydrogenase (NADP+))
- kmo (kynurenine 3-hydroxylase)
- kynu (L-kynurenine hydrolase)
- mcfO (EF-hand domain-containing protein)
- mdhA (malate dehydrogenase)
- mdhB (malate dehydrogenase)
- mdhC (malate dehydrogenase)
- midA (DUF185 family protein)
- nadsyn1 (NAD+ synthase)
- naprt (nicotinate phosphoribosyltransferase-like protein)
- ndkC-1 (NDP kinase)
- ndkC-2 (NDP kinase)
- ndkM (NDP kinase)
- parG (poly glycohydrolase)
- pde7 (cAMP phosphodiesterase)
- pdsA (cAMP phosphodiesterase)
- pfkA (hypothetical protein)
- pgkA (calmodulin-binding protein)
- pgl (hypothetical protein)
- prsA (phosphoribosyl pyrophosphate synthetase)
- prsB (phosphoribosyl pyrophosphate synthetase)
- prsC (phosphoribosyl pyrophosphate synthetase)
- purA (adenylosuccinate synthetase)
- purC/E (phosphoribosylaminoimidazole carboxylase)
- purD (phosphoribosylamine-glycine ligase)
- purF (phosphoribosylpyrophosphate amidotransferase)
- purH (AICAR transformylase / IMP cyclohydrolase)
- purL (phosphoribosylformylglycinamide synthase)
- purN (phosphoribosylglycinamide formyltransferase)
- pyk (phosphoenolpyruvate kinase)
- qprt (nicotinate-nucleotide diphosphorylase)
- rpe (ribulose phosphate 3-epimerase)
- rpiA (ribose-5-phosphate isomerase)
- sgcA (guanylyl cyclase)
- snfA (AMP-activated protein kinase alpha subunit)
- tal (hypothetical protein)
- tkt-1 (hypothetical protein)
- tkt-2 (hypothetical protein)
- tpiA (triose phosphate isomerase)
- vatA (vacuolar H+-ATPase A subunit)
- vatB (vacuolar H+ ATPase B subunit)
